Organism: Danio rerio
Source: Alliance of Genome Resources disease annotations
Evidence codes: IEA electronic annotation

Associated genes (2):
- crfb2 (cytokine receptor family member b2): implicated via orthology, IEA based on IFNAR2 (Hsa)
- ifnlr1 (interferon lambda receptor 1): implicated via orthology, IEA based on IFNAR2 (Hsa)

Disease: immunodeficiency 45
A primary immunodeficiency disease characterized by impaired control the replication of certain viruses and failure to develop an antiviral state in response to alpha-interferon or beta-interferon that has material basis in homozygous or compound heterozygous mutation in the IFNAR2 gene on chromosome 21q22.11.
Identifier: DOID:0111994
Synonyms: IMD45
Parent terms: is a autosomal recessive disease; is a primary immunodeficiency disease
